Transcription factor: MZF1 (myeloid zinc finger 1)
Species: Homo sapiens
Database: ChEA3 tissue library, breast
Content: genes co-expressed with the factor in samples of this tissue

Co-expressed genes (300):
AP1G2, SPPL2B, SNRNP70, APBB3, MAPK8IP3, PTOV1, IDUA, PNKP, MYO15B, DMPK, CLASRP, SGSM2, TSC2, LENG8, MIB2, HEXD, RHOT2, D2HGDH, TTLL3, TNFRSF14, ZNF692, WASH2P, FHIP2B, ZBTB48, PIDD1,
MAN2C1, WDR6, MYL5, CLCN7, TMEM259, SLC25A29, PLXNB1, NISCH, TNK2, ZNF862, NOXA1, PCED1A, ECHDC2, TUBGCP6, ACAP3, CNKSR1, HSF4, ZNF497, PIGQ, CRIPAK, IRF3, CHKB-CPT1B, TAF1C, SYMPK, FAAH,
NPIPA1, PILRB, CPT1B, TELO2, TMEM175, AKAP8L, RFNG, TMEM198B, CHKB, AGAP6, FAAP100, SIX5, HDAC7, CPLX1, WASH3P, TYK2, PPP1R12C, MAU2, TEPSIN, FASTK, LZTR1, ENGASE, ATG4B, ANAPC2, HDAC10,
TSPOAP1, CCNL2, CSAD, CTD-2583A14.11, NEIL1, DGKQ, C1orf159, SNAPC4, LMF1, SH3GLB2, CRACR2B, RTEL1-TNFRSF6B, LRCH4, PKD1P6, CICP14, SCNN1D, CYBC1, CAPN10, GGA1, GIGYF1, NPDC1, RP11-274B21.3, FAM193B, PKD1, WDR90,
ZFTRAF1, SHC2, YJU2B, LIME1, AC138969.4, PNPLA7, KDM4B, DHX34, RHPN1, AGAP5, ARFGAP1, WASH7P, TRMT2A, PLA2G4B, NEURL4, INTS3, HOOK2, AKAP17A, NBEAL2, KMT2B, RABEP2, LTBP3, CABIN1, STK36, RAB11FIP3,
RHBDF1, LMNTD2, KAT2A, AC093838.4, WBP1, CCDC57, TBC1D17, CUL9, JMJD7-PLA2G4B, WASH6P, ABCA7, WASHC1, CAMTA2, MROH1, GLI4, CROCC, RP11-949J7.8, RGL2, TAFAZZIN, RP4-800G7.2, NPIPB3, INTS11, DTX3, EME2, PPP6R2,
ZMIZ2, PPP1R16A, E4F1, ATP13A1, TMEM86B, ARHGAP33, FAM156B, POLRMT, PRR12, STAT6, MED25, DPP7, INPPL1, PICK1, CDK5RAP3, TPCN1, GABBR1, RP11-514P8.6, EML3, ZNF205, KIFC2, TECPR1, NUMA1, ZNF446, RP11-1212A22.1,
MBD6, ACADVL, NPIPB5, GRAMD1A, CFAP410, SLC49A3, AGAP9, BICDL2, PLA2G6, USP20, PIP5K1C, TCIRG1, MICALL2, CAPN15, ZNF337, ZNF276, PLEKHH3, ABHD17A, MTMR9LP, AGAP4, ANO8, ROGDI, LAMA5, TP53I13, SIGIRR,
ZNF865, VPS9D1, IFT140, CENPT, AGER, CTBP1, MEGF6, EVL, INPP5E, PRR36, POLM, ARHGEF1, P4HTM, SLC38A10, SGSM3, ZNF316, ZNF444, NME3, AMDHD2, RUSF1, LZTS2, DMAP1, MATCAP1, UBALD1, ARVCF,
ZSCAN18, HDAC6, TNRC18, MUM1, GAK, CCDC159, ADAMTS13, B4GALNT4, SSPOP, WDR24, THBS3, FBXO46, SGSH, EPS8L1, ACBD4, ADAMTS10, FZR1, FCSK, DENND6B, RNF31, HGS, MAMDC4, NFATC4, ATN1, AHSA2P,
EPS8L2, SLC26A1, SRRM2, MICAL1, CPSF1, TMC4, TRPM4, RP11-231C14.4, GSDMD, BRF1, ZMAT1, HIP1R, INO80E, CLK2, FLYWCH1, MMP25, MGRN1, VILL, ASB16, BICRA, PACS2, RP11-384K6.6, RASSF7, RING1, OBSL1,
ZNF587, BTBD2, SFSWAP, PKD1P1, INTS1, SBNO2, FIZ1, TRABD, YPEL3, ASPSCR1, METTL25B, PARP10, TRAPPC14, MXD4, RAB40C, CDK10, GAA, POLL, TOP3B, LRRC56, WDR13, SCRN2, UCKL1, MTA1, DNASE1L2
